# PMC4702912 F6

Organism: Homo sapiens
Source: Enrichr library PFOCR Pathways 2023
Set type: genes read from a pathway figure of a published paper
Resource: https://pfocr.wikipathways.org/

Genes (15):
APC BAMBI CER1 LRP5 LRP6 NLK RBX1 RBX1-PS ROCK2 SIAH1 SMAD3 SMAD4 SOST TRG WIF1

Study: PMC4702912
